Factor: RIOK2 (RIO kinase 2)
Species: Homo sapiens
Database: ChIP-Atlas target genes
Method: ChIP-seq peaks within 1 kb of the transcription start site, averaged over public experiments; at most 1,000 genes are listed

Genes ranked by mean peak score (12):
USP17L5, USP17L30, USP17L29, USP17L28, USP17L27, USP17L26, USP17L25, USP17L24, DEDD, SLX4IP, SLMAP, USP17L15
